Organism: Xenopus laevis
Source: Gene Ontology annotations
Aspect: biological process
Evidence codes: IEA electronic annotation

Genes annotated directly: acts upstream of or within, IEA (4):
ambn.L, ambn.S, eda.L, eda.S

GO term: odontogenesis of dentin-containing tooth
The process whose specific outcome is the progression of a dentin-containing tooth over time, from its formation to the mature structure. A dentin-containing tooth is a hard, bony organ borne on the jaw or other bone of a vertebrate, and is composed mainly of dentin, a dense calcified substance, covered by a layer of enamel.
Identifier: GO:0042475
Synonyms: odontogenesis of dentine-containing teeth; odontogenesis of dentine-containing tooth
Parent terms: is a odontogenesis
